# Depersonalization disorder

Organism: Homo sapiens
Source: Enrichr library Rare Diseases AutoRIF ARCHS4 Predictions
Set type: genes associated with a disease
Resource: https://amp.pharm.mssm.edu/geneshot/

Genes (200):
A1BG, A1CF, AADAC, ABCB11, ABCB4, ABCG5, ABCG8, ACAA1, ACOT12, ACOX2, ACSM2A, ACSM2B, ACSM5, ADH1A, ADH1C, ADH4, ADH6, AFM, AGT, AGXT, AGXT2, AKR1C4, ALB, ALDH2, ALDH4A1,
AMBP, AMDHD1, ANG, ANGPTL3, AOX1, APCS, APOA5, APOC1, APOC2, APOC3, APOC4-APOC2, APOF, APOH, ARG1, ARHGEF10L, ASGR1, ASGR2, BAAT, BHMT, BHMT2, C1RL, C2, C2orf72, C3, C3P1,
C4A, C4B, C4BPA, C5, C6, C8A, C8B, C9, CES1, CFB, CFHR1, CFHR2, CFHR3, CFHR4, CFHR5, CPB2, CYP27A1, CYP2A6, CYP2C8, CYP2C9, CYP2D6, CYP2E1, CYP4A11, CYP4A22, CYP4F2,
CYP4F3, CYP8B1, DPYS, EHHADH, EPHX1, F11, F12, F13B, F2, F5, F7, F9, FCGRT, FCN2, FGA, FGB, FGG, FGL1, FMO3, FMO5, FTCD, G6PC1, GAA, GBP7, GCKR,
GJB1, GLUD1, GLYAT, GLYCTK, GNMT, GRINA, GYS2, HAO1, HAO2, HGD, HGFAC, HP, HPD, HPN, HPR, HPX, HRG, HSD17B6, INHBC, IQSEC1, ITIH1, ITIH3, ITIH4, KNG1, LRG1,
MAOB, MASP2, MAT1A, MBL2, MGAT1, MLXIPL, MST1, MST1P2, MTND4P20, NAT2, NINJ1, NR1H4, NR1I2, NUCB1, OGFR, ORM1, ORM2, OSGIN1, PAH, PC, PCYT2, PGLYRP2, PIPOX, PLEKHM2, PLG,
PLGLB2, PON1, POR, PPP6R2, PROC, PRODH2, RBP4, RGN, RP4-608O15.3, RP5-966M1.6, RXRA, SAA4, SARDH, SDS, SEC16B, SELENOP, SERPINA1, SERPINA11, SERPINA4, SERPINC1, SERPIND1, SERPINF2, SIRPA, SLC10A1, SLC22A1,
SLC22A7, SLC25A18, SLC25A47, SLC2A2, SLC38A3, SLC66A2, SLCO1B1, SULT2A1, TAT, TDO2, TF, TFR2, TMEM176A, TMPRSS6, TMT1A, TOLLIP, TOM1, UGT1A3, UGT1A4, UGT2B10, UGT2B4, UGT2B7, UROC1, VTN, WBP2
